Organism: Homo sapiens
Source: Enrichr library Virus-Host PPI P-HIPSTer 2020
Set type: human proteins that interact, or are predicted to interact, with a virus or viral protein
Resource: http://phipster.org/

Genes (23):
- APP (amyloid beta precursor protein)
- ARHGEF4 (Rho guanine nucleotide exchange factor 4)
- ATM (ATM serine/threonine kinase)
- BAG3 (BAG cochaperone 3)
- BRCA1 (BRCA1 DNA repair associated)
- CDK2 (cyclin dependent kinase 2)
- EGFR (epidermal growth factor receptor)
- ELAVL1 (ELAV like RNA binding protein 1)
- ESR1 (estrogen receptor 1)
- FN1 (fibronectin 1)
- GRB2 (growth factor receptor bound protein 2)
- GSK3B (glycogen synthase kinase 3 beta)
- SFN (stratifin)
- SRC (SRC proto-oncogene, non-receptor tyrosine kinase)
- STAT1 (signal transducer and activator of transcription 1)
- STAT3 (signal transducer and activator of transcription 3)
- VCAM1 (vascular cell adhesion molecule 1)
- YWHAB (tyrosine 3-monooxygenase/tryptophan 5-monooxygenase activation protein beta)
- YWHAE (tyrosine 3-monooxygenase/tryptophan 5-monooxygenase activation protein epsilon)
- YWHAG (tyrosine 3-monooxygenase/tryptophan 5-monooxygenase activation protein gamma)
- YWHAH (tyrosine 3-monooxygenase/tryptophan 5-monooxygenase activation protein eta)
- YWHAQ (tyrosine 3-monooxygenase/tryptophan 5-monooxygenase activation protein theta)
- YWHAZ (tyrosine 3-monooxygenase/tryptophan 5-monooxygenase activation protein zeta)

Gene list: Human papillomavirus 172 E6
